# GOBP_MONOATOMIC_ANION_HOMEOSTASIS

Organism: Mus musculus
Source: MSigDB 2026.2.Mm, GO biological process

monoatomic anion homeostasis

Members (22):
Abcc2 Atp6v1b1 Bsnd Cacna1a Car12 Ckb Cps1 Fasl Kcne3 Kcnq1 Otc Ptk2 Slc12a2 Slc12a4 Slc12a5 Slc12a6 Spp1 Stc1 Stk39 Tbxas1 Umod Wnk4

Exact source: GO:0055081
